Organism: Homo sapiens
Source: ChEA3 tissue library, urinary
Content: genes co-expressed with the factor in samples of this tissue

Co-expressed genes (300):
DCUN1D5, ZCCHC10, ASF1A, RTRAF, BRIX1, EEF1E1, KATNA1, PSMA3, SF3B6, BCAS2, TMA16, HPF1, PHF5A, HAUS1, CACYBP, NUFIP1, UBE2N, CSTF3, SUMO1, POLR1F, NUDT11, RPF2, RPF1, PPIL1, RAN,
SAAL1, VBP1, PPP2R3C, OLA1, CCT4, POLR3F, PPAT, SLC25A17, SNRNP40, HPRT1, PRIM1, TRMT10C, SSB, CENPQ, RPP40, UTP18, DNAJC8, NUP54, COPS4, METAP2, PSMA4, GLRX3, NDUFAF4, PSMD12, TCP1,
SMNDC1, LTV1, HAT1, MRPL50, CHAC2, LRR1, MRPL13, LSM5, STRAP, INTS13, DENR, PSMD10, C8orf88, PTGES3, PSMA1, PFDN4, SUB1, ATG4C, COQ3, DYNC1LI1, ABCE1, YTHDF2, HSF2, GLMN, SNW1,
EXOSC9, THOC7, VRK1, TGDS, DRG1, TRIAP1, PCGF6, NIFK, LSM6, FUNDC1, CENPH, MZT1, COPS3, PCMT1, SF3A3, TFB1M, ALKBH1, PSMC6, GPN3, RIOK2, MRPL3, FARSB, DDX50, DIMT1, SNRPF,
TIMM8A, EIF2S1, RPAP3, SRSF3, MAGOHB, TOMM22, GTF2F2, LSM2, FKBP3, SUMO2, SSBP1, ZW10, CCDC43, ORC5, ASNSD1, UBE2D1, SNRPA1, NAE1, FXN, MND1, RAE1, TARS1, MAD2L1, PAICS, PINX1,
SS18L2, TAF9, TAF11, PNO1, CWC27, SRSF7, C1orf52, H2AZ1, EXOSC8, ILF2, MED31, SKA2, AK6, GNL2, RSL24D1, TIPIN, PDSS1, C18ORF21, EIF3J, CKS2, PPA1, ATG5, PPP1CC, CCT6A, ETF1,
ZC3H15, HIKESHI, SNRPD3, EIF2S2, PWP1, ZWILCH, VTA1, NDUFAF2, GTPBP4, EIF3I, CCDC59, LRRC40, MED30, MTHFD2, ARL6IP6, RIOK1, DBF4, RFC4, COIL, SLC36A4, DDX20, ERH, PPP2CA, ADPRM, PSMD1,
DESI2, SNRNP27, UQCC6, RPA2, PPIL4, PUS3, TSN, MOB4, KARS1, DSCC1, CNIH4, TPRKB, BUB3, PRDX4, CGRRF1, CCT8, MRPS10, UBE2T, ACTR6, LIN9, TIPRL, KPNA3, PSMD14, YARS2, SARNP,
EIF1AX, TAF5, PSMA5, PTTG1, RAD51AP1, NME1, LYAR, RPP30, ZUP1, PSMB1, GMNN, GLO1, CLP1, PPIH, SNRPE, HDAC2, SRP54, VDAC2, SNRPB2, PDCD2, NPM1, DPM1, DDX47, MRTO4, XTBD1,
NXT2, PPID, CLNS1A, RNF138, TFAM, CDC25C, PUS7, MPHOSPH6, NOL11, HBS1L, XRCC4, NSL1, RFXAP, HNRNPC, SNRPC, NGDN, ENOPH1, HSPD1, RNF8, TMEM183A, CCDC112, GTF2A2, GAR1, C10orf88, LSM12,
POLE3, BTF3, ZNF281, GINS2, PCNP, NIP7, PET117, CSTF2, SLC16A1, TIMM23, RPA3, MCMBP, ALG8, RAB4A, CDC23, SERBP1, MSH2, PSMA6, SMN1, SAE1, SRP9, CNIH1, CCNA2, KIFBP, TMEM126B,
KPNA2, PPP6C, RPL26L1, ANAPC10, COMMD2, IQCB1, WDCP, MIX23, MAD2L2, USP39, TTC27, FBXO5, PPP1R8, SDHAF3, KLHL23, CUTC, EED, TDG, C4orf46, AP1S2, CCNB1, WDR3, ACP1, SMC3, MCM6

Transcription factor: TBPL1 (TATA-box binding protein like 1)
